PMC6492315 F4
Homo sapiens, Enrichr library PFOCR Pathways 2023

Study: PMC6492315
Set type: genes read from a pathway figure of a published paper
Resource: https://pfocr.wikipathways.org/

Genes (14):
ACVR2A, APAF1, CASP3, CASP7, CASP8, FAS, FOXO3, PLG, SMAD2, SMAD3, SMAD4, SP1, TGFBR1, TGFBR2
